Transcription factor: AFF1 (ALF transcription elongation factor 1)
Organism: Homo sapiens
Source: TFLink, small- and large-scale evidence (part 1 of 4)

Targets (11719):
LACTB, INTS8, UBAC1, CRLF3, LIN28B, SLC41A3, APP, PRSS23, RBM43, CARMIL1, GCLM, TVP23B, UCKL1, ARHGAP25, TMEM183A, SLC15A3, DENND6A, PLAGL2, UPK3BL1, NDUFB1, CDK5R2, CLTB, USP6NL, EIF3I, KCTD13,
PCDH7, PRKAB1, SNTG1, PIGX, FNDC3B, MYO3A, STOX1, TRMT10B, LRRTM1, SH2D6, PARP6, NAGK, VPS54, PARP16, SWT1, BLOC1S6, FZD1, CCDC157, NAA50, MAP3K11, GMPPA, HTR1A, PHF8, IQSEC3, SAP30,
COPA, EFCAB12, CLBA1, CLIP1, NDUFA10, TUBGCP3, RAPGEF6, ITGAV, HERPUD1, METTL6, ARRDC2, DAPK3, PSME3, ZNF773, RNPC3, VEGFA, ITFG1, SLC16A3, RUFY4, ARL3, POU6F1, EFTUD2, TYW2, SPG21, ROBO2,
SLIT3, CIMIP2B, VCF2, ACAD11, MT-CO3, ODF2L, DNA2, MTX3, TSPAN18, SPMIP4, SIN3B, RPL35A, SLC35A3, RAB1A, QPCTL, BEND4, RAD23A, RTN2, FAM168B, MARS1, PCDHAC1, ENO3, PIK3CA, AKT3, OTUD7A,
SCN3A, OLFM1, HECTD4, SH3GL1, TANK, ALOX12B, HECTD1, RALGDS, HACL2, CUL7, PPP1R16A, HSPE1-MOB4, LRRC3, MCUR1, TRPM5, PGBD4, SACM1L, WDR41, CCDC91, ANKRD34A, AMMECR1, TBCEL, CABP7, C14orf93, ZFAND5,
SIRT5, PIERCE1, C2orf66, SLC30A2, MED28, SUZ12, SNX5, FRS3, DOP1A, FKBP8, TLX3, HCN3, DPCD, DMGDH, CHERP, SLBP, MCTS1, MAPRE3, SLC16A7, SPAG9, NARS1, CXADR, B4GAT1, PCYT2, TSEN34,
KIF16B, KPNA3, STARD6, POM121, SRSF8, TOE1, LRFN4, IGFBP5, STOX2, CACHD1, STXBP5, TIE1, PDE2A, WDR6, ATG4D, CNDP2, CDYL2, SLC25A11, SULF2, ZNF254, FYN, SSR2, MYRFL, POLR2H, SLC5A6,
NANOS1, CSDC2, MAP2K3, RARS1, EFCAB11, TRIM44, SMARCA4, NDUFA13, ITGB3BP, GMFB, ATP8A2, CENPT, DCUN1D2, ABITRAM, KIAA0930, U2AF2, CRIPT, TAOK1, HERC3, NUDT16L1, BARHL1, ZFP28, BLVRB, ENGASE, ANP32E,
TMT1A, CCDC14, NRG1, STX3, HSPA1B, LTN1, RESF1, AANAT, CMTM2, RASGEF1C, TRMT6, WDHD1, CDH13, TEN1, CDIP1, ATXN7, USP4, RTN4, UBE2T, LAS1L, CASK, MATN3, CLDN16, ZNF511, ZNF846,
ZNF41, PDE10A, GLO1, ITGB4, NXT1, PFDN6, MTBP, DOK1, TUBA4B, HDDC3, KCNAB2, PKD2, LRRC24, SPECC1, RDH13, ACSL4, ZNF398, AMN1, CRTC2, UBE4B, SPRYD4, DMAC2, TSLIG3A, POR, SGCB,
FNDC5, RAB3A, XPO1, STK25, ERCC5, ZNF830, ZSCAN25, COBL, OTUD3, ABHD17B, NAA10, SLC16A14, THOC2, YARS1, ACAT2, SCRT2, TCF4, TRERF1, H2BC9, USP38, ZMIZ2, ADAMTS19, CCNI, GPX4, LRP11,
TADA1, FNIP2, NHP2, MFAP4, XKR6, METRNL, SERPINE1, KCNJ4, ITIH5, ZNF350, LRP5, CBFB, ZNF45, ANXA6, THAP6, SCPEP1, MRPS6, IL6, RIMKLB, TMEM160, ZUP1, CTTNBP2NL, ITGA2B, GRHL1, CASP8,
MYORG, EWSR1, MPG, MYMX, NUDT4, SNRPF, RPS26, NIBAN3, BEGAIN, EMC10, NXPH3, GULP1, CDC25B, BAG5, GALNT16, HGS, TCP11L2, SDSL, CREBL2, FBRSL1, HIF1A, ZSWIM1, CREB3L1, PRELID2, LSG1,
APAF1, FKBP2, TSHZ1, PDLIM7, ZNF667, HIKESHI, HINT1, NOS3, SLC35C1, FAM161B, TXNDC11, UBE2W, AGAP2, PRPF19, PTRHD1, EIF4G1, MTIF2, SMCO4, SMOC1, LGR4, SALL2, RNF126, HDAC4, DCLRE1A, NOTCH1,
HTRA2, MFAP3, ZC3H18, VPS36, TLCD4, COG1, SLC1A4, VWA3B, DIP2B, TOX2, TRA2B, ACSL6, WDR5, RPA3, MYEF2, GAS2L1, ARHGAP19, TMEM132A, DCLK3, CFD, SEC63, RPS27A, FAM185A, EIF3L, NXNL2,
OXCT1, SHANK1, BBS5, GSTP1, ZBED8L, CHRNA3, WIPF3, ZBTB43, WASHC5, DENND1B, SMARCD2, LFNG, BDP1, RASSF6, PSMD3, ALDH5A1, COPG2, TOMM40L, DGCR8, RBM12, PPIL4, CHST10, SPTY2D1, SIX1, E4F1,
CATSPER1, SRGAP3, TRMT9B, MUL1, RIOK1, VCL, ABCB7, TMEM175, CDON, MRPL27, TOMM7, HNRNPUL1, LANCL1, GATM, FBXO3, WFDC3, MSANTD4, TRIM23, TAF1D, MRPL48, GTF3C1, DRC8, RAB11FIP5, ZNF304, GLTP,
AFAP1L1, COL8A1, TENT5C, MATN2, GEMIN7, HNRNPAB, SSU72, ZNF134, CHURC1-FNTB, CNST, NID1, CRISPLD1, BMS1, DNAJC18, IP6K2, ADPRHL1, COMMD2, FTL, ANKRD37, ORC2, ANKRD52, SF1, ERBB3, TIMM23, FKBP15,
MPHOSPH6, SESN2, PSAP, RNF13, MAST1, LRRC37B, PRKCG, THSD7A, STARD4, SIN3A, MPC1, PRDM15, CRYBG3, SPRY4, UBAP2L, LTBP2, ETFA, PLOD2, BMP2, KCNK1, RBM17, F12, TMEM25, DDIT3, RPL26L1,
HEBP2, MCEE, NTRK3, RPL22, MYC, HDAC6, GABPB1, MEF2A, NTHL1, FTCD, PHLDA1, TBC1D12, ASPDH, PSMB7, COL22A1, CACUL1, PSKH1, MAN2B2, GOLGB1, AP1G1, LRP2BP, SOD1, NMNAT3, CA13, ZNF263,
ESF1, MIPEP, SF3B6, ZNF487, CUL9, TFAP2A, ZNF331, H2AC6, CCDC38, SNRK, APOBEC3D, G3BP2, PDXDC1, ANKRD36B, LARP1, IL17REL, CTCF, SIPA1, WDR17, NEU3, CSNK1D, SCNN1A, BTAF1, BLTP2, ZNF276,
TGFBR3, HIVEP3, TTC28, RTL8A, NOL10, TCF7L1, ETAA1, DNAAF11, INO80C, POLD3, CMC1, DNAJB6, DNAAF9, NDUFB9, RPL32, PAGR1, MOB1B, ZNF335, RAB22A, MLLT1, RALGPS1, NUCB2, CD68, FBXW5, PBX3,
KCNC4, SPHK2, NDUFC1, PSMB4, SYBU, TUSC3, MINPP1, CFAP20DC, SAE1, WASF2, PPCDC, ZMYM6, TMEM260, LIMCH1, SUGP2, JMJD6, UFSP1, SNX33, CYP39A1, SLC25A19, WWC3, IBTK, IGF1R, PECR, PPP1R3F,
TNFRSF12A, NDST3, PJA1, MYZAP, GALNT10, RNF141, TMEM237, IRX3, AVPR1A, ROM1, TOMM40, CBX4, TRAPPC5, WDR53, PTPRM, SLC33A1, SSC4D, NXPH2, EDEM3, CERKL, MTTP, IMPDH1, MRFAP1, NLRP14, TIPE3,
ATRX, NCBP2AS2, ZCRB1, COL1A1, FKBP1B, PPARA, GRK4, TMEM164, CEP290, C21orf91, FNDC3A, MBD2, NSMCE3, IFT38, CACNA1G, OCIAD1, ZNF764, MATCAP1, VIPAS39, HS6ST3, PDZD11, LRRC8B, FZD9, HRH3, RPS15,
USP20, C1orf167, KIF1B, ALDH1A2, OTUD4, CPLX2, SHQ1, SLC2A13, ABCA3, SDC4, SOD2, TOMM20L, FSD1, CHAF1B, PAF1, ZCCHC24, KIAA0319, VPS35, TMED2, RARB, FAM169A, DNAAF1, MYH9, SLC9B2, TIMM44,
DSC2, IER3, GLI2, FTSJ3, SLC29A2, ATRAID, CALM3, LRRC40, DDX59, SYVN1, NETO2, TMEM117, ZXDC, SAP30BP, SIRT3, MITD1, YOD1, CYP2R1, PSMB1, TMEM17, HARBI1, HLA-A, RCAN2, SORT1, P2RY2,
FNIP1, PELI1, IGBP1, CPSF2, ZDHHC20, SLC22A31, RET, SCAPER, NDST2, RNPEPL1, SHKBP1, BCAS2, SPATA33, PRNP, ZRANB2, TESK2, MRPL13, PRMT5, POMGNT2, GBA2, ANXA2R, JAKMIP2, FBXO24, MYL3, AP1S2,
MAK, NUFIP1, DAP3, PMFBP1, POLR1E, ASNSD1, TBC1D19, SAMHD1, TAPT1, YIPF7, ERI1, ACTA1, PSMB10, CSMD2, ETF1, WDR59, ZBTB9, HNRNPDL, SPRY2, REX1BD, MAPK4, C8orf34, C7orf25, SPR, BRPF1,
HAGH, TBKBP1, LZTFL1, MOCS3, HAPLN1, RRP1, ZDHHC5, TMEM220, MTCP1, CCND1, MANF, IFT57, RABL3, HECA, KIF13B, DCUN1D1, SRSF4, SRSF1, ZC3H3, STXBP1, ZNF618, PRR15, MACROH2A2, TBC1D5, CLDN1,
EXOSC10, TNIP1, UBXN10, SGSH, RAPGEFL1, ACHE, JKAMP, PPP1R10, WHRN, EPN2, SEPTIN3, MYO18A, LDB1, GPR21, PPP4R4, GCAT, EFR3A, ZNF852, MCOLN2, CHGB, DKK3, TIGD7, HAPSTR1, PHC3, COX6C,
UBE2E3, CCDC9, RPL26, GCNA, SPRTN, PCOLCE2, HACL1, MAP3K2, BDNF, LMTK2, PPP1R1A, AFG2A, DGKD, STC2, C8G, IFI30, CENPS-CORT, RIPK4, ACAD9, WRAP53, C12orf60, FPR1, GMEB2, HRH1, FAM131A,
OGFRL1, TRIM4, CFAP46, PLEKHA2, JPT1, TXNL4A, PSMB6, ELF4, SCLY, TMEM234, ACAP3, MBNL1, PIK3C3, DNAJB12, ZNF319, XKR7, ZFP69, ABHD15, C11orf96, EDIL3, TBX18, POLD1, AKT1S1, PSME3IP1, TMEM54,
ATP1A1, UFM1, MRNIP, ADAM29, ERGIC3, TMSB10, CEP97, ARHGAP23, ADGRB2, ANO6, CHST1, KCNK5, SPACA9, TAF1A, EXOC2, KLF13, APBA1, SLC50A1, EEA1, L3MBTL2, VEGFB, CDC37L1, ABCD4, SGSM3, PRKAB2,
UNC80, SEMA4G, JMJD4, ROBO3, MOB3C, ZNF529, ANXA9, ZNF544, RASD1, DBR1, HSBP1L1, ME2, SEC16A, C14orf132, SCP2, PAPSS1, ANKRD36, CLGN, DPYSL2, RHBDF2, EIF2S1, DECR1, RRM2, LMF1, CES5A,
BAIAP2L1, EBF3, TMEM74, OCLN, ISL1, ZHX1-C8orf76, MPI, RC3H1, TLR5, SLC66A3, RUFY2, C19orf44, TTC3, HSPA6, SRP54, LAMB2, SPAG4, MANSC1, MRPS25, TSR2, DEDD2, CARF, SEPTIN6, KHSRP, PFKM,
WDR89, LDHB, GABARAPL1, SPTBN1, AGO2, TFDP2, TERF1, PLCD3, ATP12A, MRPL49, SLC25A46, TMEM26, RPS23, RHBDD1, XRCC5, TK1, HOOK3, INAVA, MMAA, SKP1, TUBB2A, UBTF, PNMA1, MMACHC, BCL7A,
ZNF774, CEP120, STXBP6, CIMAP1C, SPATA32, SAMD11, SGMS2, RPAIN, TBCCD1, DMWD, COASY, KSR2, AGTR1, PRKAG2, HOXA6, DCUN1D4, SUGP1, MAZ, MRPS7, TCF25, AGAP3, FCHO2, HDHD5, GSPT1, KNTC1,
CLASP2, SDHA, PIPOX, MIB1, DPH7, PPP1R3C, PRELID3B, PRKCZ, PTGES3L, DNAJA3, EPOR, ESRP1, PALS1, ZC2HC1C, TAF5L, PGBD5, SMIM10L1, ASXL3, VSIG10L, MAP4K5, PPP1CC, IGFBP3, C16orf95, BAHCC1, MAFA,
PAFAH1B2, PACRG, SRP68, AAAS, HYOU1, FAM219B, ZNF396, SLC60A1, NUDCD2, EFCAB6, ERCC2, CYSRT1, FAM133B, EPHX3, BOC, GALC, LYSMD1, LY6H, KSR1, DNAJC13, NECAB3, MED19, NHSL3, LIPT1, MATN1,
CCNE1, CYB561, FHOD1, BCL2L11, RASL10A, CAPZA1, PDE7A, PPM1M, USO1, CHD3, CSNK1E, CCDC3, POFUT1, PLBD2, SLC35D1, OTUD1, CFAP221, BEND3, ERGIC1, ERBIN, ZNF652, RSRP1, SLC25A53, SNX22, RBM28,
DHFR, FAM89A, ORC6, BOLA3, TNFAIP3, PRPF4, ZNF174, PHC2, SPDL1, MED13L, LAYN, CENPH, ACTR3C, BKGD, ARGLU1, FBLN7, NDUFB10, CELSR3, ING2, DOP1B, AZI2, USP11, USP35, ABHD3, MGAT4A,
TMEM184B, HIF1AN, TMBIM6, CIP2A, TTK, RASSF4, SRSF5, MRPL3, TMEM11, TLCD3A, GSR, FMR1, SVIP, NRXN2, XYLT2, RNF25, EVL, NFKB2, MRPS18C, CYTIP, IDH1, GRB10, MPND, HPRT1, LAMA5,
EML1, SMURF2, ZNF879, NPM1, MLKL, ENPP4, CUL3, POLR1G, TYK2, NELFE, IL12B, RRAS, FAM199X, RTN4RL1, DNAAF8, MAML1, PPP1CA, RBM48, TTLL4, COPS4, BZW2, ROCK1, MYO15A, TRIM62, DLAT,
PCMTD2, SLC37A1, CHLSN, P2RX6, EVI5L, VARS1, NDUFA3, MEF2B, RAPH1, TFRC, CERCAM, ALAD, PRDM5, GPS1, CCDC42, UBAC2, TRIT1, RFX8, SKP2, SEC22C, FOSL2, NPPA, TCEAL2, UVRAG, RIPK1,
MPC2, B4GALT6, CPVL, MIA2, ATXN7L3B, VPS8, GSS, SFMBT1, ATM, HES2, WIPF2, RICTOR, ZNF578, TOMM6, CBLN3, LASP1, OLFM2, UBQLN4, APC, DECR2, TAF2, POLR3GL, PPP2R5C, CNTNAP2, TMEM44,
MIEF2, P4HA3, ADGRE2, SHF, NEDD1, STPG1, NEURL4, ZSCAN18, HAUS8, QTMAN, GSK3B, ZNF786, C3, DYRK4, RFC2, UQCC4, ACSF2, CSNK2A2, LUC7L3, NECTIN1, OAF, NOCT, MRPS15, CHCT1, WDR27,
KLHL23, CLDN11, SMC4, PLPP7, RHOC, KLK10, PERP, ZNF623, NICN1, CAPNS1, PCDHGA10, ACADL, KCTD9, RANBP17, PAK5, SNX13, PLEKHF2, MPDZ, MELTF, CASZ1, SNPH, CD24, DEPDC4, LMBR1, RCN3,
GDPD5, PALM, SEC11A, WDR13, PURG, TMOD3, COPS7B, PPP1CB, ENOPH1, CRTC3, TRBJ2-7, PPA2, PRPSAP2, CLOCK, SNAP91, MIDEAS, SPEN, EXOSC9, KDELR1, CD72, ZNF627, RPS6KA1, CELF4, SNN, ARL1,
MAP3K8, NR1H3, SBDS, EXD1, CCT6A, GABRB3, ACSL1, ADRA1D, GATA4, TRAPPC2L, EMILIN2, RPS27L, TWIST1, CFAP57, AMPD3, TFE3, PDE3B, ATP6V1A, OBSL1, CLIP2, PRLHR, ASCC2, CPLX1, NAIF1, SLC2A3,
MAN1C1, MRPL10, JMJD7, MB, FAM174B, CLEC2L, MRPL51, RAB39A, TMEM130, MFSD6, TXNDC5, SEC22A, UBE2M, PRDM11, LTBP4, SLF2, CAAP1, AKAP8L, GGT5, NCOR2, RAD9A, MYLIP, ZSCAN10, NF2, NDUFS3,
CHCHD5, DNAJB9, ZNF547, DVL1, AGPAT5, INPP5A, RRP9, DVL3, NOTCH3, VCPIP1, PPP1R12C, DMAC2L, RSBN1, PSMD10, ZNF414, AARS2, UBE2B, CNEP1R1, C16orf46, WDCP, ARHGEF10, TMX4, NEDD4L, ANAPC5, MAPK11,
RPL41, H2BC18, MTMR9, HECTD3, MFAP1, C18orf32, RHEB, ATOH8, FAM117B, TMEM208, ZNF283, CTSH, MED11, MSRB2, MMS19, DLGAP4, ABCC1, COMMD1, KIAA2013, IL17RC, LY6E, SS18L2, CHMP5, STAB1, RTTN,
SLC35A5, RERE, ZNF574, STYK1, PSMB3, SIM1, EBF4, RAC2, ARHGAP1, ATG5, MORF4L2, METTL5, PPP2R5B, NEIL3, ZNF721, EXOC5, CATSPER4, PHF6, NDC80, SLC6A8, CNPY4, ALKAL2, POLM, MAEL, SNAP47,
TAB3, ARHGAP29, OLFML2B, NUDC, SLC6A2, URGCP, AP1S3, RFT1, SORBS1, XAB2, CNN3, HSD17B6, PTPN1, NSMAF, DLX1, LRCH1, CUEDC1, BMPR2, ATF2, NPY5R, NELL2, ARAF, TRAIP, MSLNL, NIBAN2,
PPFIA3, CENPO, CPE, GPR180, SLC12A2, TET2, COPS7A, APIP, NCKIPSD, C2CD2, PTPRA, ARL6IP4, THAP7, OST4, HAP1, CCNE2, TMEM165, TUT4, PBX1, IRS2, VSTM2L, C8orf33, TONSL, PWWP3A, LRFN5,
CCPG1, ABCE1, MTX1, ENKUR, FOXB1, BFSP1, SLC35F2, CBX8, ESRRA, ARHGAP45, BORCS5, PLA2G6, HTT, NUP153, IPO7, DNER, DCAF10, RMI1, TRAF1, HBEGF, ZNF443, CDKN1B, RUNX1, TRAPPC6B, ZNRF1,
URB1, GGACT, KCNJ10, MNT, FAM222A, CENPE, RMP64, PPT1, MPHOSPH10, SECISBP2L, PSMC2, SMIM19, RBM5, ZNF837, TSC1, NOL8, CHKB-CPT1B, NAPRT, RSRC1, DHX38, SOX11, ARL4D, DCTN3, SOX18, HEY1,
TATDN2, MRPL4, SERINC5, TSG101, SMARCAD1, DCHS2, GIT2, GPR83, WNT5A, DBNL, EVC2, CCDC112, SLC9A8, KLHL14, SNX4, PRADC1, KIAA1549, LIFR, TNK2, KBTBD7, ADAT2, RTN4R, CEP128, SLC39A1, CENPW,
GPRASP2, PHF3, C1D, BIRC2, CEP57, CAD, FAXC, NFKBIZ, SRA1, EML6, GRIN2A, FLRT3, QSOX1, ATXN2L, MRPS31, DEK, CKS2, B4GALT4, MRAS, PSD4, PLGRKT, UNC79, RPUSD2, ADGRF3, SCN8A,
ITPR3, UBE2G1, CHTF8, HNRNPH3, VPS13C, ENTR1, EIF4A3, PPP1R3B, MAP3K4, HDAC8, SMPDL3A, INO80B-WBP1, RPP30, LCLAT1, GRID2, KIAA0319L, PMF1, AGPAT3, PTPN18, MEF2D, ATPSCKMT, CNBP, SERHL2, LRRC75A, SCD,
SRM, MPZL1, SRI, GADD45A, TMEM250, RNF6, AIMP2, FMNL3, PEX26, SMYD3, TMEFF2, CCDC120, PCMT1, BCL6, HEXD, LAPTM4B, MAPK7, PEX6, CACNG5, CDKAL1, TENT4A, UPF1, BLOC1S5-TXNDC5, NRP2, PLEKHM1,
RBP1, TMEM50A, EGLN3, MAGOH, FADS6, CHEK2, KLF5, GRK2, SEC24B, PRR4, TLNRD1, FLT4, PRP4K, MRPS35, NTN1, MACIR, WDR81, SASS6, TRIAP1, ADAM33, CDC20, ATG16L2, DACT3, TMEM169, GSTK1,
BRF2, OSBPL9, GALNT3, NAE1, PXYLP1, LRRC14, ZNF451, SLX4, POLR2A, GNPTAB, PGAP6, TRIM45, RNF166, PARD6A, LYAR, STARD8, PPP1R17, JSRP1, HSPA4L, PYGO1, AKT2, MLXIPL, GYPE, FOXK1, IL17B,
TLCD3B, ZNF382, ITSN1, PSMA6, ANKRD34B, TMEM51, MKI67, RUFY3, ZNF513, H3-3A, PIP5K1A, DLL3, ZNF614, ZSWIM8, HAT1, ZFAND2B, DAG1, AMD1, NFE2, SGK1, TPST1, SYCE3, KIF19, SLC30A6, PI16,
ZNF169, ULK3, ADD2, PARD3B, RBFOX2, RGS5, CHIT1, SENP6, STXBP4, THAP12, MRFAP1L1, CAPN5, MANEAL, MOB4, SNTA1, ZNF318, MED26, GNB1, POLDIP3, GCA, EFCAB7, OFD1, TESK1, ARMC2, ACOT11,
FUNDC2, MT-CO2, RCAN1, VPS11, SLC44A2, PTPN23, ANAPC1, ZNF688, DPY19L4, HDAC7, ARAP2, TRIP11, SHLD1, ZMIZ1, SNX18, FAM184A, DRC7, SRSF7, RNF115, MAPKAP1, FHL2, ARSA, TENM3, NDUFA1, NYAP1,
EZH2, NEIL1, HMBOX1, COL18A1, NFRKB, BMF, SH3RF2, ADGRG1, SYNM, TRIM7, COMMD5, PCBP1, TOR2A, SEPTIN8, CRYGD, CFL1, LRRC20, JRKL, MMP11, METTL22, PSENEN, NTN4, LIPE, TMSB15B, MRPL19,
KRT7, ARL6IP1, CCDC61, TEPSIN, ZNF19, BORA, FADS1, KRT8, MCFD2, CIPC, ARID5A, RDH14, GEMIN2, MIIP, AP3S1, LIG4, PRELID1, SLC67A2, RPL14, CCNJL, NPLOC4, SBNO1, ROMO1, CHMP7, IPO4,
ZNF609, TDRKH, GNL3, ZDHHC17, PANK1, PAX7, POLR3E, LCORL, ZSCAN22, MRPL43, MKRN2OS, LCMT1, TBC1D14, ZDHHC13, EFCAB10, PECAM1, IRF3, PANK3, SUSD3, RP9, IFRD1, POLR2C, SNAPIN, HOXD8, GPR19,
UGGT1, MAP1A, SYS1-DBNDD2, SETMAR, IQANK1, EFNB3, SOS2, CDYL, SLTM, ATL2, PRPS2, PDHA1, PSMC1, EIF4E2, IMMT, KATNAL1, SEPTIN9, RNF113A, MMP2, MACC1, GDF15, NCBP3, GTF3C2, OGDH, EFNB1,
GHRHR, NPPB, GABBR1, ERLIN2, SNRNP27, PRRC2B, ZKSCAN7, FOXRED1, B4GALNT1, MAP7D3, NMBR, PDCD10, TSPAN7, NFATC2IP, TDRD5, NTMT1, ZFYVE1, DNAJB14, FFAR4, NUP205, BBC3, PLCB4, BEND7, TRABD2A, ZSCAN9,
RFFL, BCL7C, NFATC2, LMO4, SP1, CCM2L, AGL, CREB3L4, CENATAC, TSPYL2, RBM10, VEPH1, EXT2, AFF1, MAP4K4, DZIP1, SRD5A1, VPS9D1, DAP, NEMP2, LBR, KCNF1, PRXL2C, VILL, GRAMD1A,
ZNF516, CELA2B, G3BP1, COX6B2, GALNT4, TIPARP, MLLT10, IFNAR1, NUDT12, XRCC6, DPYD, BRD3, PIAS4, ETNK2, HAS3, MKRN1, CHD1L, P4HTM, YARS2, ZNF780A, ARID4B, MTF2, IFITM5, GCFC2, RAD21L1,
PCBD1, ATXN2, CEP19, C1orf122, CLCNKB, TASP1, LSM5, MYLK, TMEM230, SLC46A1, PCNX4, SEMA3E, AIG1, NFX1, OTX1, TAF6, NFXL1, ARMC7, NELFA, ZMYND8, RRP7A, KIAA1614, RACGAP1, TMEM132E, ADAMTS14,
NEUROD6, NRN1L, CIROZ, TEAD4, B4GALT7, B3GNT5, LAMP2, RHOH, STOML1, IL12RB2, CA8, COPE, NUP43, SERPINE2, LRFN3, SLC13A5, HFM1, RPS7, SNX7, COMMD7, TMEM69, WASHC2C, PNPLA7, MRPL52, GFOD2,
CLPB, EDRF1, PBLD, MIEF1, UTP23, SLC25A38, EDF1, PDZD8, WAS, ACAA1, TMEM47, SEL1L2, RTRAF, RHBDD2, HYAL2, ESYT1, MTG1, OGFOD1, DRC3, JOSD2, AMER1, MRPL21, EGFL7, WDR45, MAP3K3,
ANKRD49, GLS, CYP2F1, CTNNA1, UBN2, SHC1, METTL14, MAP6, AARD, PTPN21, COQ4, SMYD4, SAMD12, REPS1, EIF4A2, BPNT2, CYP2U1, PLCXD2, PNP, ODAD4, ZNF146, SSTR3, TRIM11, THADA, HMGN1,
TOMM70, SINHCAF, PPID, MFSD11, PIGG, TPSG1, MROH8, BDH2, BAZ2A, USP37, PFKFB3, SNX17, CHID1, LGI2, PAFAH1B3, VRK2, SLC2A6, MCU, SPINK4, PLEKHG4, KLHL22, SLC2A12, ZSWIM6, CARD8, TMEM178B,
TULP3, WDR24, PLK3, THAP9, DUSP7, POLB, CYB5D2, ATP11A, PIGW, MKKS, GET3, PPP1R27, CLK1, RASL10B, ZSCAN31, DPP4, EPCAM, STX4, EIF5A, ANAPC7, TRIM36, RALYL, DENND1A, RPS24, TIGD3,
RUBCNL, GLTPD2, NADSYN1, EN2, ITGB5, UBA52, MESD, TBC1D16, TMEM116, PEDS1-UBE2V1, TGIF2-RAB5IF, LRRC36, NIPSNAP2, FDX2, MEX3A, DYNC2I1, SSH1, KDM5A, CRELD2, GPHRA, TCEAL4, AP3M1, FAAP20, MARVELD1, QARS1,
DFFB, SUDS3, RIOX2, SLC25A36, MYADM, ZNF226, LZTS2, ANO10, CAPG, PRAG1, GIT1, LRP1, MBNL2, RSL1D1, PSMA2, TAB1, CCDC40, CMBL, TRIM32, ADAMTSL1, ACTR8, MED6, ATE1, ALCAM, GUSB,
MDH1B, MTSS1, EOLA1, LLGL1, UTP25, ANXA2, FAM217A, VPS29, RXRG, STN1, NDUFAF4, SRBD1, CXCL12, CDH5, SSBP1, NDUFA5, ARHGAP28, CKB, CNOT12, APEX1, DEPDC5, PRDM8, FOXD1, NRGN, DHCR7,
ZNF133, RUNX3, DERL2, RAB44, GOLM1, IAH1, SS18, KIRREL3, NDUFAF5, MYDGF, COMMD9, MED8, CWC15, ANXA3, NUP107, CASTOR1, SMIM24, GINS3, NFYB, CRYZ, TRMT1, PXT1, DELE1, FLOT1, STARD3NL,
MTUS1, MYOCD, PTPN4, FGF12, ABHD14B, ZNF518A, SNX27, TRAF6, PHLDB3, YTHDC1, HMGCS1, ISG20L2, SMURF1, ALB, CAPRIN2, SERINC4, RAB24, SRPK3, EMX1, CHFR, MCF2L2, PSD, CEP162, SLC35F1, SEMA6D,
NSG2, DDX46, BICD2, PCBP2, MARCHF9, DHODH, ADGRL3, SYCP2, REC8, LRRC17, TTC19, ZNF322, DDX39B, FBXO22, C2, BZW1, RBM23, RPS6KA6, PABPC4L, TBL2, ZFP69B, MSL2, LIPG, H2AC7, C1QL1,
WNT7A, PRKACA, ZNF287, SHFL, LRRC28, TWF1, GSTCD, DDX31, RAB6B, EOGT, PPARGC1B, ADAMTSL5, NPIPB2, MMRN2, RASSF3, ACADVL, TACC2, STX16-NPEPL1, SLCO4A1, SELENOW, LRRC57, CHRDL1, C1orf53, DNAJC16, TMEM138,
OTUB1, GORAB, ATF7, AVPR1B, RAB1B, MTPN, ZNF233, FAIM2, DNM2, TUBGCP4, AKIP1, DYNC1LI1, RSPRY1, RNF38, ZNF362, IST1, ZBED1, LYPD6B, ADGRG2, PALM3, MGAT3, PLXDC2, GBX1, OXLD1, SNF8,
TM9SF4, PPM1D, EFNA4, ARFRP1, ZNF461, ABHD14A, IGF2R, ARHGDIA, RPL18, CDC50A, SLC25A51, MRPL11, CRHR1, ZNF425, TMOD1, CD37, TFB2M, MMP17, PHYKPL, MTREX, VIRMA, PDLIM3, ZNG1A, SLC27A4, RBPJL,
SLC25A40, PCGF6, CS, CLYBL, PLEKHJ1, GABPB2, SH3RF1, NBPF12, CDK5RAP2, BEST1, PCGF5, MRPS11, MYCBP2, TBCD, HROB, CDCA8, DENND1C, TEX14, ISOC1, GNAZ, SARS2, TXLNG, NEK9, TLE6, DRAP1,
BBLN, ZNF646, USP31, XPNPEP3, ZNF358, CLUL1, NOP53, NBAS, ZNF566, MMAB, ZNF140, HAUS6, GRHPR, USP49, MBLAC1, PPM1A, ZBTB45, SCRIB, MYPOP, PHF10, MED21, TBC1D17, ALDH3A2, RASGRP2, CFAP210,
RPTOR, HEG1, C8orf88, P4HA1, MAP7D1, CSPP1, ZNF551, AHDC1, PSMB5, PPP1R18, FAF1, B3GNT8, NOL4L, GCDH, NPAS2, S100A2, ZBTB6, KCTD2, TBC1D4, BCL11A, FIBP, LENG1, HEMK1, RNF19B, TAFA5,
DESI2, WLS, HOXC9, ASTE1, ZEB2, CRYZL1, PRKAG1, BCLAF1, CYBA, PYROXD1, EZR, TDP2, SAT2, EMC1, NOXA1, ADSS2, MKNK2, CIBAR1, EGR3, ZBTB26, BROX, NUP85, RPS13, NKAPD1, TFCP2L1,
ZNF530, GRB14, SPDYC, MYH11, TMEM42, FBXO44, DNAJC19, COA7, PTTG1IP, JMJD8, MEGF11, TROAP, APBB3, ZNF219, PDLIM5, TMEM186, NMUR1, DHX32, TBX21, SETD5, ZC3HAV1, MAK16, C21orf58, C3orf52, ENSA,
H2AC20, CDNF, DPP6, RNF145, SORD, RPL15, TBC1D25, COLGALT2, WDR83OS, KIDINS220, GADD45B, SAXO5, PYCARD, LHFPL4, YAP1, KCNIP1, HDAC5, MTNAP1, ITPRIPL1, ATP6V0B, ATP6AP1L, NSUN5, DYNLT4, ZFHX4, BAX,
SP4, VGLL3, RNF144B, C22orf23, CCDC28A, TMEM215, COQ8A, CMAS, GTF2A1, SNX9, EMC6, BARD1, LIMS2, MAML3, HECW1, C16orf86, SIGIRR, CYB561A3, ANKRD23, SPTB, PABPC1L, RASA2, PDCD2L, WSCD2, GRIN3B,
NUP62, C19orf38, STARD13, OSGEPL1, RGS20, ALDH9A1, MRPL44, SESN1, ADAM22, MPP1, PDP2, GDPD1, ZMYM3, DNAI7, CDHR3, ZNF148, EHD3, ZNF395, DYRK2, RFX3, USP32, ATG2A, SLC12A7, ANO2, ZYG11A,
RBPMS2, MEX3B, UBXN11, HEY2, SEC61G, ELP3, MFGE8, COMMD4, DLG1, GNL1, SEMA4F, SLC25A3, JMJD1C, CHRNA5, POLR2D, SLC25A1, VOPP1, CTTN, GNB5, CNIH3, MRPL36, GPRIN3, BBIP1, KIF18B, CHPT1,
VPS33A, WHR1, SRSF10, LRRC1, MGST3, PREPL, LEPROTL1, PITRM1, HEATR3, CLDND1, ECEL1, PSAT1, TBC1D30, ANKRD18A, COQ10A, ATP6V0D1, TRAPPC9, PALD1, PRAF2, WDR38, GIPC1, ATRN, EYA2, CADM1, ELOVL4,
DDIT4, ANAPC10, ISOC2, CCDC146, MCL1, TWF2, MOCOS, ZNF202, WSB2, TTF1, ELOF1, ANKRD35, PCTP, TMED5, STK35, SLC39A6, FAM114A2, ARHGEF11, POU3F3, TTC21A, NBEA, MYRIP, FASTKD4, PLPP3, PTPRO,
RPUSD3, PDE1A, WDR75, DNAJC10, ZC2HC1A, DNAJC9, WDR25, UTP4, TFAP4, DLX2, C4orf46, CCDC32, S100A10, FOXN4, DLEU7, EXOSC5, FAM13B, DCBLD1, SLC27A2, SS18L1, MAFG, RAB6A, TRIB2, WNT4, HACD3,
PBDC1, KEAP1, ANKS6, DORIP1, DAD1, TBK1, TBC1D2, CYP51A1, QDPR, HLA-F, WDR87, CNP, TAFA4, RNF167, FAM229B, LMNB2, MKRN2, ADAMTS20, EPHA6, TSNAX-DISC1, MGAT5, VPS4A, NFU1, RXRB, CHD7,
BEND6, RPL36AL, CYC1, SHOC1, CACNG2, RBX1, CSRNP2, NSMF, SAT1, CARMIL3, SNX15, TACC3, POLN, NDUFAF3, VCP, BCL2L2, KLHL26, MTCL2, SH3BP4, JRK, RPL24, LRRC10B, NUCB1, RBPMS, SELENON,
DNAL1, INHA, DDX27, WASHC3, GABPA, NENF, CENPX, CKAP2, DAXX, APOC1, UQCC5, PARP8, CFAP43, ZNF2, GAB1, SSTR5, CYP26A1, LHX4, TNK1, ABHD6, GNAI1, CD8A, CALM2, KLC3, MORC4,
SLC35E2B, ZFAND1, RMDN2, VASN, DYNC2I2, PEX5L, OMA1, FOXP4, OSBPL2, ASPSCR1, ADAM17, LHX1, NUMB, MALSU1, GMPR2, PARK7, TXNDC15, CEP70, PSMA7, SLC8A2, KLHDC8B, IRGQ, TRPC7, SLC1A6, UBR4,
NIPSNAP3A, RPGRIP1L, PROK2, HERPUD2, OPA3, SH3GL3, ALG5, NNMT, TRIM65, WDR44, PLPP4, RAB5C, PDHX, CRACD, KCTD14, CLASP1, MORN3, MITF, AP2M1, SGCA, SLC60A2, KCNK10, BRI3BP, SIK3, ZNF567,
VPS25, CARMIL2, WRNIP1, UNC13B, KIF21A, HYI, MARCHF3, LDAH, OSBP2, SETD2, ANKRD18B, ANKRD2, DDX5, RP2, SLC25A26, STKLD1, CRACDL, TIMP1, FAXDC2, RRAGC, TIMCC, DEPDC1, HARS2, ORC3, SZT2,
ZNF821, FAM91A1, CHPF2, INMT, GPAT3, SCFD1, ZNF619, CC2D2B, ACO2, HNRNPUL2, TRAPPC12, GNA13, THUMPD3, UBE2J2, KAZALD1, TRAM2, REEP2, P2RX5, DAZAP2, ZIC2, MN1, RAMAC, PHTF2, ACSS3, ALX4,
RPL12, YEATS2, THSD7B, SOCS1, TNRC6B, REPIN1, MGAT4B, MIOS, URB2, BEST3, ARX, CDK13, RGS16, RNF187, CARTPT, CBY1, NCS1, DUSP12, ZFP1, TP53I3, GPM6A, MYH10, SCAND1, FBXL3, EEF2K,
BSG, PMEPA1, RTP5, IQCC, ACIN1, REEP4, MARS2, FANCB, CTDP1, EFHD2, MEIS2, CA1, FKBP9, CCDC183, POMC, SPATA1, ANKRD27, FRAT2, ADAP1, SYCE1L, DDX21, TMPRSS6, EXPH5, DTD1, ITGA5,
PJA2, MAP2K7, CBX5, MYL6, MPZL3, NAV1, TBC1D32, IMPG1, FCHO1, LYPD4, PPP1R11, SDK2, GPCPD1, SEPTIN10, IGFLR1, NTAN1, MEX3D, EPS8L1, TNKS2, PKD1, PSMD7, SLC18B1, TRPA1, FRA10AC1, MACF1,
BNC2, CLMB, SQSTM1, VASP, DNAJB11, FAM182B, CADM2, C17orf75, ARAP1, PAX9, MAP2K5, SLC1A5, PSMG4, PRR14, GIGYF1, TOGARAM1, TASOR2, RNF32, NRSN2, VRK3, DDX19A, IFT140, NABP2, NECTIN2, CAPN7,
DHCR24, MLXIP, ZNF205, ZBED11, ZFAND6, PARVB, IQCH, PRRT1, CARM1, AKAP17A, ALG13, IGSF3, TTC39C, ZNF496, HMG20B, ZNF195, ID1, DGKQ, DOCK10, KHDRBS1, FXR1, SMIM29, SCG2, SUCLA2, RPIA,
SLC66A1, ITPR1, TOPORS, THOC1, BAD, CRYBA2, ZNF711, NDUFB3, ACTMAP, PPM1N, CCNL2, NAT1, GADD45G, PTMA, ACVR2A, SIX4, KNL1, RETREG2, SSR4, RCN2, LRP12, TEX264, ZFAND2A, CCDC85C, VSNL1,
ELAC2, UBQLN2, ATG10, CCDC177, CORO7, VDAC2, HGSNAT, SEC31A, PSMD12, CCDC69, ATG12, TSHZ3, INSR, FBXL8, RBMX, NUDCD3, OPRK1, TAF9, PLPP5, SYN1, RPS21, PPM1H, ZNF260, WSB1, TIMMDC1,
ZC3H13, PREX1, SLC16A2, ZNF703, UBA1, HSCB, STK40, HCAR2, EXO1, FARSA, EMC9, OAT, UBE2D4, YBX1, MAPK1IP1L, CNIH1, UTRN, SHCBP1, AP1S1, DPYSL3, ATP5MC3, ZBTB10, B3GNT2, NBPF15, GSN,
ITGA3, ZNF446, MED13, DBP, LONRF1, SEL1L, DHRS11, UPF2, EPHA1, NOL12, NAT10, IRAK1, MCM10, CD2AP, AVL9, SLC25A39, PHIP, SUMF2, PRICKLE3, ZFYVE9, FDXR, TYW1, ETV3, USP19, TTBK1,
DIRAS2, CFAP144, PLSCR4, SNCG, PTDSS1, MRPL9, SNRNP70, SMIM13, SHPK, LEKR1, TRHDE, LAD1, FAM43A, EFCAB5, WASF1, RAB2B, TIGD4, PLP1, RPL13, CMPK2, COL11A2, CCBE1, EP400, RAB9A, USP1
